riboflavin transport (GO:0032218)
Mus musculus, miEAA, GO Annotations indirect mature

microRNAs (3):
- mmu-miR-3076-3p
- mmu-miR-338-3p
- mmu-miR-5113
